NONHSAG037589
Homo sapiens, miEAA, NPInter precursor

microRNAs (3):
hsa-mir-210, hsa-mir-148b, hsa-mir-148a
